Organism: Homo sapiens
Source: Enrichr library HuBMAP ASCTplusB augmented 2022
Set type: marker genes of a cell type
Resource: https://hubmapconsortium.github.io/ccf-asct-reporter/

Genes (103):
F11 TRPV5 PIPOX SERPINA5 ATP6V0D2 KL DPYS KNG1 ATP6V0A4 MUC15 ACMSD CWH43 SLC6A19 HAAO RHCG GBA3 LRRC19 PDZK1 XPNPEP2 DDC BSND AGXT2 ANKS4B SLC10A2 FBP1
ENPP6 DAO ALDOB AOC1 FOXI1 KCNJ1 TMEM72 RP11-690G19.4 ALDH1L1 PCK1 CALB1 TRPM3 RERGL FABP1 SLC28A1 SCNN1G HSD11B2 AZGP1 TMEM82 AFM TMEM174 DMGDH SLC7A9 SCNN1B SLC22A8
SLC22A7 HNF4A FAM151A SLC13A2 CUBN SLC12A3 ACSM2B ALDH8A1 TMEM213 PIK3C2G ADGRG5 GLYAT SLC34A1 KCNJ10 CLDN10 CLCNKB SLC60A1 HEPACAM2 TMEM52B PRODH2 GGT6 WDR72 HAO2 SLC22A6 SLC22A2
RHBG UMOD SLC5A12 G6PC1 UPB1 AQP2 BHMT PAH SLC13A1 SLC12A1 ERP27 CLCNKA CYP4A11 HRG GATM NOX4 SLC47A2 ASPA SLC8A1 DIO1 UPP2 SERPINA4 MIOX SLC22A12 CLDN8
ACSM2A GPD1 HMGCS2

Set: Distal Convoluted Tubule Cell Type 2 - Kidney
